# Blood_CT2_basophil

Organism: Homo sapiens
Source: Harmonizome dataset HuBMAP ASCT+B Annotations
Set type: cell type
Association: gene-cell type associations from curated genetic association studies
Measurement: association by various assays and literature curation

Genes (8):
- CPA3 (carboxypeptidase A3)
- MS4A3 (membrane spanning 4-domains A3)
- IL3RA (interleukin 3 receptor subunit alpha)
- CCR3 (C-C motif chemokine receptor 3)
- IL5RA (interleukin 5 receptor subunit alpha)
- HDC (histidine decarboxylase)
- GATA2 (GATA binding protein 2)
- CLC (Charcot-Leyden crystal galectin)

Link: http://purl.obolibrary.org/obo/CL_0000767
